Organism: Homo sapiens
Source: Enrichr library SubCell BarCode
Set type: proteins located in a subcellular compartment
Resource: http://www.subcellbarcode.org/

Genes (99):
- AACS (acetoacetyl-CoA synthetase)
- AARS1 (alanyl-tRNA synthetase 1)
- AARSD1 (alanyl-tRNA synthetase domain containing 1)
- ABRACL (ABRA C-terminal like)
- ACBD7 (acyl-CoA binding domain containing 7)
- ACYP1 (acylphosphatase 1)
- ADI1 (acireductone dioxygenase 1)
- ANXA4 (annexin A4)
- ARHGDIA (Rho GDP dissociation inhibitor alpha)
- ATG4A (autophagy related 4A cysteine peptidase)
- ATG4B (autophagy related 4B cysteine peptidase)
- C2orf76 (chromosome 2 open reading frame 76)
- CAB39L (calcium binding protein 39 like)
- CAMK1 (calcium/calmodulin dependent protein kinase I)
- CAPS (calcyphosine)
- CLIC1 (CLIC family member 1)
- CRYGS (crystallin gamma S)
- CTNNBIP1 (catenin beta interacting protein 1)
- CYB5R2 (cytochrome b5 reductase 2)
- CYRIA (CYFIP related Rac1 interactor A)
- DBI (diazepam binding inhibitor, acyl-CoA binding protein)
- DBNDD1 (dysbindin domain containing 1)
- DDT (D-dopachrome tautomerase)
- DPH3 (diphthamide biosynthesis 3)
- DPH6 (diphthamine biosynthesis 6)
- EIF1 (eukaryotic translation initiation factor 1)
- ENO3 (enolase 3)
- FABP7 (fatty acid binding protein 7)
- FBXO43 (F-box protein 43)
- FKBP1A (FKBP prolyl isomerase 1A)
- GBP1 (guanylate binding protein 1)
- GCA (grancalcin)
- GDI1 (GDP dissociation inhibitor 1)
- GDI2 (GDP dissociation inhibitor 2)
- GSKIP (GSK3B interacting protein)
- GSTM3 (glutathione S-transferase mu 3)
- GSTM4 (glutathione S-transferase mu 4)
- HID1 (HID1 domain containing)
- HPRT1 (hypoxanthine phosphoribosyltransferase 1)
- IDNK (IDNK gluconokinase)
- IRF3 (interferon regulatory factor 3)
- LTO1 (LTO1 maturation factor of ABCE1)
- MAGOH (mago homolog, exon junction complex subunit)
- MAPK1IP1L (mitogen-activated protein kinase 1 interacting protein 1 like)
- MDP1 (magnesium dependent phosphatase 1)
- MEA1 (male-enhanced antigen 1)
- METTL2B (methyltransferase 2B, tRNA N3-cytidine)
- MIEN1 (migration and invasion enhancer 1)
- MKNK1 (MAPK interacting serine/threonine kinase 1)
- MT3 (metallothionein 3)
- MTPN (myotrophin)
- NAP1L5 (nucleosome assembly protein 1 like 5)
- NFKBIB (NFKB inhibitor beta)
- NR2C2AP (nuclear receptor 2C2 associated protein)
- NSMAF (neutral sphingomyelinase activation associated factor)
- NUDT4 (nudix hydrolase 4)
- NUTF2 (nuclear transport factor 2)
- OLA1 (Obg like ATPase 1)
- PANK2 (pantothenate kinase 2)
- PGK2 (phosphoglycerate kinase 2)
- PHPT1 (phosphohistidine phosphatase 1)
- PKIA (cAMP-dependent protein kinase inhibitor alpha)
- PKIG (cAMP-dependent protein kinase inhibitor gamma)
- PPP1R14C (protein phosphatase 1 regulatory inhibitor subunit 14C)
- PRDX6 (peroxiredoxin 6)
- PSAT1 (phosphoserine aminotransferase 1)
- PSTK (phosphoseryl-tRNA kinase)
- PTGR2 (prostaglandin reductase 2)
- PYGM (glycogen phosphorylase, muscle associated)
- RANBP1 (RAN binding protein 1)
- RCAN1 (regulator of calcineurin 1)
- RGL1 (ral guanine nucleotide dissociation stimulator like 1)
- RNF146 (ring finger protein 146)
- RWDD1 (RWD domain containing 1)
- S100A11 (S100 calcium binding protein A11)
- S100A2 (S100 calcium binding protein A2)
- S100A6 (S100 calcium binding protein A6)
- SARS1 (seryl-tRNA synthetase 1)
- SCRN1 (secernin 1)
- SELENOW (selenoprotein W)
- SENP8 (SUMO peptidase family member, NEDD8 specific)
- SH3BGR (SH3 domain binding glutamate rich protein)
- SH3BGRL (SH3 domain binding glutamate rich protein like)
- SMAP1 (small ArfGAP 1)
- SMOX (spermine oxidase)
- SRI (sorcin)
- STARD5 (StAR related lipid transfer domain containing 5)
- STMN2 (stathmin 2)
- TAGLN2 (transgelin 2)
- TAGLN3 (transgelin 3)
- TANGO2 (transport and golgi organization 2 homolog)
- TGM2 (transglutaminase 2)
- TMSB10 (thymosin beta 10)
- TPMT (thiopurine S-methyltransferase)
- TSC22D1 (TSC22 domain family member 1)
- TSLIG1 (tRNA splicing ligase complex subunit 1)
- TUBA4A (tubulin alpha 4a)
- TUBB8 (tubulin beta 8 class VIII)
- TXN (thioredoxin)

Gene list: U251 Cytosol C4 30609389
